Organism: Homo sapiens
Source: Enrichr library DisGeNET
Set type: genes associated with a disease
Resource: https://www.disgenet.org

Genes (63):
MKS1 MED12 FRAS1 HCCS PCSK5 FKTN CR2 MID1 KIF7 FUZ MS4A1 UBR1 PIGN SALL4 ICOS WASHC5 DPYS FANCB FKRP TNFRSF13C KDM6A PRKCD NAA10 DCHS1 DACT1
RAD51 CDC45 TNFRSF13B SALL1 TBX3 CD81 POMT2 GATA1 NBN MNX1 PIGO CD19 ZIC3 CHRM3 EMC1 NFKB2 FREM2 SPECC1L VANGL1 RECQL4 CCNQ MKKS WNT3 POMT1 RAD51C
LARGE1 BCOR GLI3 TNFSF12 HOXD13 PITX2 PQBP1 SHH TWIST2 GRIP1 PTEN NFKB1 KMT2D

Set: Anus, Imperforate
